Organism: Homo sapiens
Source: ChEA3 tissue library, ovary
Content: genes co-expressed with the factor in samples of this tissue

Co-expressed genes (300):
ENTPD4, AL590235.1, ZNF614, MTRF1LP2, FBXO25, SMARCAL1, RBMS1P1, GLRX3P2, MTND5P16, AC026248.1, RP5-892F13.2, RP1-34L19.1, RP11-359I18.1, RP11-462H3.2, RP1-48J14.1, RPL12P5, RP11-96J15.1, OR4Q2, RP3-389A20.2, TPRX1P1, RP11-822E23.4, AC092646.1, VN1R20P, RP11-597A11.3, ACTN4P2,
RP11-10L12.2, HMGB1P35, CH507-210P18.3, USP37, HOXC12, ZNF354A, FRRS1L, TRAV21, RP11-586D19.1, RP11-566K11.2, NDUFA9P1, LEUTX, KRT18P67, TAS2R60, EXOSC3P2, TSEN2P1, PROP1, TNFRSF11A, BRD7P1, ZNF528, ZMAT1, FYRD1, AL136097.1, PPP1R11P2, SGCG,
IL17RA, CRIPTOP7, SIRT4, C3AR1, RP11-120K18.3, SIGLEC22P, PIGV, FPR2, MTCYBP5, COX6A2, TP53TG3C, SMARCE1P5, RP4-604A21.1, LPAR6, TRA2A, LYVE1, TAS2R4, RP11-101E5.7, FGL2, SMAD9, RP11-134E15.2, PNMA5, GDI2P2, SOX5P1, GAB1,
OR5A2, NRP1, RP11-613E4.5, TP53TG3E, OR1H1P, RP11-33I11.3, IFT70A, RP11-75L1.2, VDAC1P12, ZNF442, BDP1, AC103564.6, TBL1Y, RP11-157G21.2, RP11-534L6.3, CDK15, CCDC187, GHSR, EIF4EP5, LYPLA2P1, ATG4C, RP11-1415C14.4, EEF1A1P32, AC069513.1, CARD8,
CFL1P1, PSMD13, ARHGAP25, DNAH17, CLEC3B, SLC9A4, GU182352.1, CHRNA2, RP11-126O22.9, OR8B7P, RP11-568J23.1, SCIMP, OSTF1P1, RP11-144O23.22, TSNAX, ZNF578, RPL13AP6, ACVRL1, USP17L17, FFAR4, RP3-369A17.6, AC073850.6, RP11-488L18.3, BDH2P1, TMF1,
CTD-2132N18.3, ZNF610, RP1-228P16.7, ZNF432, OR51B4, FIP1L1, ATP5MC1P7, TPRXL, REL, CCDC174, GBGT1, AC109486.1, L34079.2, LLNLF-176F2.1, SNX31, WDR82P1, ZNF418, HS1BP3, CYP4F35P, DNAJA1P1, TBCEL, COG7, THUMPD1P1, SPATA21, LDLRAD2,
PCDH11X, RP11-756P10.3, OR4F13P, RP5-859M6.1, ABHD1, IGHV4-34, RP11-807E13.3, ZNF613, DYNLL1P3, CALML5, DCAF8, GSG1, SPIN2A, ATL3, TBX19, TNPO1, SPRYD7, TPH1, RGS8, RP11-312J18.3, ZNF660, HLA-W, GS1-115G20.2, TUT7, RP1-47A17.1,
RP11-325P15.1, ZBTB37, HSP90AA4P, AC004158.1, RC3H1, CTNNBL1, CSNK1G3, RPS20P21, MTM1, ZFP14, ZNF616, AC087499.7, BCL2L2, TRBV12-3, TAF9BP1, WWP1, C22orf39, BNIP5, CCL13, CHCHD3, VPS41, PLXDC1, PLEKHG3, USP17L21, AC008850.3,
RP11-463D19.2, NDUFAF7, THRAP3, RP11-613M10.9, FLI1, IGHV1OR15-3, ZNF224, MTND2P29, RP11-177C12.4, SUMO1P4, ZNF764, RP11-1166P10.1, GNAQP1, NLRP5, DNAJC30, SCAND2P, FAM9A, DBN1, IDSP1, HTATSF1P1, MPO, RNF215, SRP72P2, BEND6, CARM1LP,
ACTL11P, MEIG1, RP11-603B24.1, FER, CLNK, RABEPK, GAPDHP55, RP11-797H7.1, CCDC140, GINS4, CCDC42, YBX1P10, TLK2P1, TRAV4, HERC5, EIF2AK3, MTCO1P11, RP11-490H24.5, TREH, TMOD4, IL10RA, TPM3P8, RASSF6, ZNF90, LINC00680,
RP11-788M5.3, MRPL45P1, BCAS3, LRRC49, LLNLF-187D8.1, CCNJL, BNIP3P39, CLEC10A, AKAP3, CNDP1, LRP2BP, TMCO5B, EPHA10, ATG7, EFCAB13, RP11-249L21.4, MPRIPP1, RPL4P6, ANKRD17, SLFN12, PLIN2, CELP, RP11-369G6.2, IGLV4-60, PCDHGA10,
SHC4, RP11-77K12.5, AKR1B15, RP11-493E3.1, AL023875.1, POFUT4, LIPE, BNIP3P27, ENPP7P12, MTMR12, FAM81A, NOL3, TAS2R39, FATE1, CASP16P, IGHV3-19, CEACAMP10, HNRNPA1P53, TAL1, RWDD4P2, DROSHA, LDHAL6FP, RP11-124D2.7, FANK1, BCORP1

Transcription factor: ZNF615 (zinc finger protein 615)
